Relations of Homo sapiens OGDHL in curated interaction databases, through Pathway Commons

OGDHL interacts with ACAD9 (BioGRID) [PMID 32877691]; ACBD7 (IntAct/BioGRID) [PMID 28514442, 33961781]; ARMS2 (BioGRID) [PMID 33961781]; CATSPERE (BioGRID) [PMID 33961781]; CDK4 (IntAct/BioGRID) [PMID 32296183]; CEP135 (IntAct) [PMID 35709258]; CPNE8 (BioGRID) [PMID 33961781]; CSNK2A1 (BioGRID) [PMID 24486797]; DLD (IntAct/BioGRID) [PMID 26186194, 28514442, 33961781]; DLST (BioGRID) [PMID 33961781]; DNAI3 (BioGRID) [PMID 33961781]; EMC1 (BioGRID) [PMID 33961781]; EP300 (BioGRID) [PMID 33742100]; GJB1 (BioGRID) [PMID 30737405]; GPM6A (BioGRID) [PMID 33961781]; HSCB (IntAct/BioGRID) [PMID 28380382]; HSPD1 (BioGRID) [PMID 33961781]; KGD4 (BioGRID) [PMID 33961781]; KMT5B (BioGRID) [PMID 33961781]; LATS2 (DIP) [PMID 25438054]; LIG3 (BioGRID) [PMID 33961781]; MDH2 (BioGRID) [PMID 32877691]; MDM2 (BioGRID) [PMID 24147044]; MGME1 (BioGRID) [PMID 33961781]; MRPS24 (BioGRID) [PMID 33961781].
OGDHL interacts with NDUFAF7 (BioGRID) [PMID 33961781]; NFKBIA (IntAct/BioGRID) [PMID 26186194, 28514442, 33961781]; OGDH (DIP/BioGRID) [PMID 25438054, 33961781]; PITRM1 (BioGRID) [PMID 33961781]; PMPCB (BioGRID) [PMID 32877691]; RP2 (BioGRID) [PMID 33961781]; SH3RF1 (DIP) [PMID 25438054]; SH3RF3 (DIP) [PMID 25438054]; SIAH1 (BioGRID) [PMID 33961781]; SIAH2 (IntAct/DIP) [PMID 25438054]; SLC13A1 (BioGRID) [PMID 18407958]; SMYD1 (IntAct/BioGRID) [PMID 23455924]; SSBP1 (BioGRID) [PMID 32877691]; STAT3 (IntAct/BioGRID) [PMID 21988832]; TADA2A (BioGRID) [PMID 33961781]; TCAIM (BioGRID) [PMID 33961781]; TOP3B (BioGRID) [PMID 35748872]; TRIM67 (BioGRID) [PMID 36215168]; TSFM (BioGRID) [PMID 32877691]; YARS2 (BioGRID) [PMID 33961781]; ZNF718 (BioGRID) [PMID 33961781].